Kinase: TESK1 (testis associated actin remodelling kinase 1)
Species: Homo sapiens
Database: KEA3, GTEx.coexp library
Content: genes co-expressed with the kinase across GTEx samples

Co-expressed genes (300):
AARSD1, ABCD1, ABHD1, ACR, ACTL10, ACTL7A, ACTL7B, ACTL9, ACTRT2, ACTRT3, ADAD2, ADAM32, AGBL3, AKAP1, AKNAD1, AKR1E2, ALKBH3-AS1, ALKBH7, ANKAR, ANKRD53, AP2A1, ATP1A4, ATP23, ATP8B5P, AURKC,
B4GALT1-AS1, BAG6, BCL7B, BOLL, BPIFA3, BRAP, BTBD6, C10orf62, C16orf82, C16orf90, C16orf95, C19orf44, C1orf167, C1orf56, C20orf141, C3orf22, CALR3, CAPN11, CATSPER3, CATSPER4, CATSPERE, CCDC116, CCDC158, CCDC182, CCDC185,
CCDC188, CCDC192, CCDC197, CCDC27, CCDC63, CCDC70, CCDC87, CCDC91, CCER1, CDKL3, CEP112, CFAP184, CFAP97D1, CHCT1, CIB4, CIMAP1D, CIMIP2A, CIMIP4, CLPB, CNBD2, COA8, COPRS, COX8C, CPA5, CRAT,
CREB3, CREM, CSMD2-AS1, CUL1, DACT3-AS1, DCAF1, DCAF5, DCUN1D1, DDI1, DDX20, DHX57, DNAJB7, DNAJB8, DNAJB8-AS1, DRG1, DRICH1, DSCR8, DYNC2I1, DYRK1B, DYRK4, EID3, EIF4ENIF1, ELP5, ERICH2, ERVW-1,
EXD1, FAM181A-AS1, FAM186B, FAM220A, FAM221B, FAM222A-AS1, FAM222B, FAM228A, FANCD2OS, FBXO24, FBXO25, FBXW5, FNDC11, FOXN4, FSCN3, FTMT, GAPDHS, GARIN1A, GARIN1B, GARIN5A, GARIN5B, GGN, GID4, GKAP1, GOLGA2P9,
GOLGA6L7, GPR135, GPS2, GPX4, GTF2A2, GTSF1L, H1-7, H2AJ, HCFC2, HMGB4, HSF1, HSPA1L, IFT54, IHO1, IL13, INCA1, IPO5, IQCF1, IQCF2, IQCF3, IRGC, IZUMO2, JHY, KATNA1, KCNQ5-AS1,
KHDRBS3, KLF17, KLHL10, KRABD1, LCA5L, LEF1-AS1, LINC00917, LINC00927, LINC01095, LINC01471, LINC01704, LINC02583, LINC02901, LRRC74A, LRWD1, LYZL2, LYZL4, MAP1S, MAP7D3, MAST2, MEIOC, MEX3B, MISFA, MOV10L1, MROH5,
MROH8, MS4A6E, MYG1, NAA11, NDUFAF3, NDUFV2-AS1, NELFE, NKAPL, NSUN4, NUPR2, NUTM1, OAZ3, ODF2, OR2H1, PCSK4, PCYT2, PFN4, PHF1, PHF7, PIPSL, PKD2L2, PLAAT1, PLAAT5, PPM1G, PROCA1,
PRR30, PSMF1, RAB11FIP5, RBAKDN, RBMXL2, REXO1, RFPL3S, RNF126P1, RNF133, RNF148, RNF151, RNF38, RPL10L, SAC3D1, SAP130, SAXO5, SAYSD1, SCP2D1, SEL1L2, SETD1A, SETD9, SGF29, SHARPIN, SLC2A8, SLC35G3,
SLC39A3, SLC6A16, SLFNL1, SMCP, SMIM2, SMKR1, SPACA1, SPACA3, SPACA4, SPACA7, SPATA12, SPATA19, SPATA24, SPATA25, SPATA31C1, SPATA31C2, SPATA31D1, SPATA31D3, SPATA31D5P, SPATA31F1, SPATA31G1, SPATA31J1, SPATA42, SPEM1, SPEM2,
SPESP1, SPMAP2, SPPL2C, SRRM5, ST3GAL3, STK11, SUN5, TBATA, TBC1D21, TBC1D28, TBX18-AS1, TCAM1P, TDRD10, TEX38, TEX46, TEX51, TEX53, TEX56P, TLK2, TMCO2, TMEM210, TMEM239, TMEM270, TMEM89, TNP1,
TSACC, TSKS, TSSC4, TTBK2, TTLL10, TTLL8, TUBG1, TULP2, TUSC1, TXNDC2, UBL4B, USP25, WIZ, XRRA1, YBX1, YBX2, YPEL1, ZBTB20, ZFAND3, ZNF473, ZNF541, ZNF628, ZNF677, ZNHIT2, ZNRF4
